Organism: Homo sapiens
Source: Rat Genome Database disease ontology annotations
Evidence codes: IAGP association of genotype and phenotype

Genes annotated directly (1):
- KRT1 (keratin 1): IAGP from OMIM; IAGP from ClinVar PMID:11286630; IAGP from ClinVar PMID:16227096; 1 more

Disease: epidermolytic palmoplantar keratoderma 2
An epidermolytic palmoplantar keratoderma that has material basis in heterozygous mutation in the KRT1 gene on chromosome 12q13.13.
Identifier: DOID:0070551
Synonyms: EPPK2
Parent terms: is a autosomal dominant disease; is a epidermolytic palmoplantar keratoderma
